Organism: Homo sapiens
Source: TISSUES (Jensen lab), knowledge channel; confidence from 1 to 5
Aspect: BrendaTissueOBO

Genes annotated directly (1):
- DVL1 (dishevelled segment polarity protein 1): confidence 4, UniProtKB-RC

Term: autonomic nervous system
The enteric, parasympathetic, and sympathetic nervous systems taken together. Generally speaking, the autonomic nervous system regulates the internal environment during both peaceful activity and physical or emotional stress. Autonomic activity is controlled and integrated by the central nervous system, especially the hypothalamus and the solitary nucleus, which receive information relayed from VISCERAL AFFERENTS; these and related central and sensory structures are sometimes (but not here) considered to be part of the autonomic nervous system itself.
Identifier: BTO:0002507
Parent terms: part of nervous system
Child terms with annotated genes: sympathetic nervous system (1)
